RAB28 (Homo sapiens): relations recorded in curated interaction databases

RAB28 interacts with ACSF3 (IntAct/BioGRID) [PMID 32296183]; APP (BioGRID) [PMID 21832049]; CCDC144A (IntAct/BioGRID) [PMID 27173435]; CTPS2 (BioGRID) [PMID 33961781]; CTSV (IntAct/BioGRID) [PMID 27173435]; DUSP12 (BioGRID) [PMID 27432908]; DUSP23 (BioGRID) [PMID 27432908]; FBXO42 (IntAct/BioGRID) [PMID 28514442, 33961781]; HMMR (IntAct/BioGRID) [PMID 27173435]; HNRNPL (BioGRID) [PMID 28611215]; HSF1 (IntAct/BioGRID) [PMID 27173435]; HSP90AB4P (BioGRID) [PMID 33961781]; KIF7 (IntAct/BioGRID) [PMID 27173435]; MNS1 (IntAct/BioGRID) [PMID 27173435]; NCOA3 (IntAct/BioGRID) [PMID 27173435]; PDE6D (IntAct/BioGRID) [PMID 27173435, 30257685, 33961781]; PLEKHA4 (BioGRID) [PMID 31091453]; PLEKHF2 (IntAct/BioGRID) [PMID 32296183]; PRKN (BioGRID) [PMID 35256949]; RAD17 (BioGRID) [PMID 33961781]; RAP1GDS1 (BioGRID) [PMID 33961781].